Gene list: discitis
Species: Homo sapiens
Database: Harmonizome dataset DISEASES Text-mining Gene-Disease Association Evidence Scores
Set type: disease
Association: gene-disease associations from automated text-mining of biomedical literature
Measurement: association by text-mining

Genes (19):
CRP, IVD, HIF3A, MRAP, IRX2-DT, PPARGC1B, MRI1, MID2, CEACAM8, NDUFA5, VCAN, HLA-C, LARS1, SMPD1, ACAN, IFNA2, ALPG, ALPP, ALPL
